Organism: Mus musculus
Source: miEAA, GO Annotations indirect mature

microRNAs (4):
mmu-miR-3095-3p, mmu-miR-1199-5p, mmu-miR-3069-3p, mmu-miR-3093-3p

microRNA set: negative regulation of type IV hypersensitivity (GO:0001808)
